arginine metabolic process
Homo sapiens, Gene Ontology annotations

The chemical reactions and pathways involving arginine, 2-amino-5-(carbamimidamido)pentanoic acid.

Identifier: GO:0006525
Synonyms: arginine metabolism
Parent terms: is a amino acid metabolic process; is a carboxylic acid metabolic process
Child terms with annotated genes: L-arginine biosynthetic process (4); L-arginine catabolic process (7)
Aspect: biological process
Evidence codes: IBA biological aspect of ancestor; IDA direct assay; IEA electronic annotation; ISS sequence or structural similarity; NAS non-traceable author statement

Genes annotated directly (7):
- ARG1 (arginase 1): involved in, IEA; IBA
- ARG2 (arginase 2): involved in, IEA; IBA
- ART4 (ADP-ribosyltransferase 4 (inactive) (Dombrock blood group)): involved in, NAS PMID:11001920
- ASL (argininosuccinate lyase): involved in, IDA PMID:9045711
- DDAH1 (dimethylarginine dimethylaminohydrolase 1): involved in, IBA
- FH (fumarate hydratase): involved in, ISS; IEA
- SLC39A8 (solute carrier family 39 member 8): acts upstream of, ISS

Further genes annotated to more specific terms (8):
- AGMAT (agmatinase (putative))
- ASS1 (argininosuccinate synthase 1)
- NAGS (N-acetylglutamate synthase)
- NOS1 (nitric oxide synthase 1)
- NOS2 (nitric oxide synthase 2)
- NOS3 (nitric oxide synthase 3)
- OAT (ornithine aminotransferase)
- OTC (ornithine transcarbamylase)
